Organism: Homo sapiens
Source: ScType database
Tissue: Adrenal

Expressed markers (15):
AHSP, ART4, CTA-363E6.6, CTA-392E5.1, CTD-2008P7.9, CTSE, EIF5AP2, GYPA, HBM, IL40, MIR144, RP11-85G21.3, SLC4A1, TPSAB1, TRIM10

Cell type: Erythroblasts, Adrenal
